photoreceptor cell outer segment organization
Xenopus tropicalis, Gene Ontology annotations

A process that is carried out at the cellular level and results in the assembly, arrangement of constituent parts, or disassembly of the outer segment of a photoreceptor cell, a sensory cell that reacts to the presence of light. The outer segment of the photoreceptor cell contains the light-absorbing materials.

Identifier: GO:0035845
Synonyms: photoreceptor cell outer segment organisation; photoreceptor outer segment organization
Parent terms: is a cellular component organization; part of photoreceptor cell development
Aspect: biological process
Evidence codes: IBA biological aspect of ancestor; IEA electronic annotation

Genes annotated directly (3):
- mak (male germ cell associated kinase): acts upstream of or within, IEA
- pcare (photoreceptor cilium actin regulator): involved in, IBA
- rp1l1 (retinitis pigmentosa 1 like 1): involved in, IBA
